Gene set: RASGRF2-AS1
Species: Homo sapiens
Database: Enrichr library lncHUB lncRNA Co-Expression
Set type: genes whose expression correlates most with the named gene across public RNA-seq samples
Resource: https://amp.pharm.mssm.edu/lnchub/

Genes (100):
RAPGEF5, ATP6V1A, TLN2, MAPRE2, CLCN4, ARHGEF15, GABRD, HSPG2, RGS7BP, PDE1C, PCDH12, DIPK2B, CD93, HECW2, SNAP25, RCAN2, GRIN1, PPM1L, MICU3, HCN2, CAMKV, SMIM34, TIE1, EXOC3L2, CDH5,
DIRAS2, TPPP, OPALIN, YWHAH, DLL4, LDB2, SHANK3, CALM3, TBC1D1, SLC6A7, SLC43A2, RBFOX1, PLCL2, GALNT17, SNRK, SCN2B, ROBO4, MEF2C, RASGRF2, DMTN, TNS2, RAPGEF4, RAB3A, LOC107983987, CYP46A1,
MTURN, ECSCR, BCL6B, TP53INP2, ITGA1, UGT8, PRRG1, DNAJC6, RAB40B, RAPGEF2, PTPN5, GUCY1B1, MAST3, KLHL3, ATP6V0A4, BSND, ADGRL4, GABARAPL1, MYCT1, UBE2QL1, PLVAP, CHN1, CREG2, CAMK2A, PDGFRB,
FLT1, ZNF366, PPP1R16B, OTUD7A, TMEM213, S1PR1, GPR4, FBXL17, PECAM1, CRY2, THY1, FLT4, NOTCH4, GRM3, CLEC14A, PALM2AKAP2, PDE1B, RUSC2, PLCG2, FOXI1, PTGER3, ARHGEF17, DLG2, SMIM43, ATP6V0D2
